Organism: Homo sapiens
Source: Harmonizome dataset GO Biological Process Annotations 2015
Set type: biological process

Genes (8):
- EIF4H (eukaryotic translation initiation factor 4H)
- IL12B (interleukin 12B)
- RHOXF1 (Rhox homeobox family member 1)
- SELENOP (selenoprotein P)
- SEMG2 (semenogelin 2)
- STAT3 (signal transducer and activator of transcription 3)
- TNP1 (transition protein 1)
- VGF (VGF nerve growth factor inducible)

Gene set: sexual reproduction
A reproduction process that creates a new organism by combining the genetic material of two organisms. It occurs both in eukaryotes and prokaryotes: in multicellular eukaryotic organisms, an individual is created anew; in prokaryotes, the initial cell has additional or transformed genetic material. In a process called genetic recombination, genetic material (DNA) originating from two different individuals (parents) join up so that homologous sequences are aligned with each other, and this is followed by exchange of genetic information. After the new recombinant chromosome is formed, it is passed on to progeny. (Gene Ontology, GO_0019953)
Link: http://amigo.geneontology.org/amigo/term/GO:0019953
